Organism: Xenopus tropicalis
Source: Gene Ontology annotations
Aspect: molecular function
Evidence codes: IBA biological aspect of ancestor; IEA electronic annotation

Genes annotated directly (3):
- coil (coilin): enables, IBA
- sf3b3 (splicing factor 3b subunit 3): enables, IBA
- snrpa1 (small nuclear ribonucleoprotein polypeptide A'): enables, IEA

GO term: U2 snRNA binding
Binding to a U2 small nuclear RNA (U2 snRNA).
Identifier: GO:0030620
Parent terms: is a snRNA binding
